Organism: Homo sapiens
Source: Enrichr library HuBMAP ASCTplusB augmented 2022
Set type: marker genes of a cell type
Resource: https://hubmapconsortium.github.io/ccf-asct-reporter/

Genes (102):
BATF, LGALS9C, CALML3, TEAD3, NECTIN2, OLFM4, LYPD3, ITGB6, TP63, CLIC6, PPL, CASP1P2, CAPNS2, KRT17, DEFB1, HCAR2, IL33, LY6D, FOS, NFIL3, KRT4, SLC14A1, SERPINB3, CPA6, CLCA4,
ETHE1, SERPINB13, VGLL1, SALL3, SCGB1A1, DEDD2, FZD10, RARRES1, NRG1, IFFO2, HCAR3, GNA15, GRAMD2B, SCGB3A1, WFDC2, ANXA8, SQOR, SEMA4B, KRT16P6, SOWAHC, FBLIM1, TRIP10, IL36R, CERS3, COL17A1,
GALNT5, ACVR1, KRT17P1, SMOX, APP, BHLHE40, ARHGAP27, KRT5, KRT16, CAMK1G, ZNF185, PTGS2, VSNL1, CAPN2, HOXD10, CEACAM1, KRT6A, WNT6, CCND2, CASP1, PRKD2, CXCL17, TRIM29, DUOXA1, KRT15,
PDPN, CDC42EP4, HOXD11, ITGB4, KRT23, KRT17P2, SMAD3, MALL, GJB5, PPARD, PIM1, DUOX2, C11orf68, TBC1D2, LGALS9, SDC4, EVPLL, ADAD2, FOXI1, SEMA3F, KRT13, S100A8, GJB4, EVX2, GRN,
RHCG, LAYN

Set: Hillock Cell Of Prostatic urethra - Prostate Gland
